Organism: Danio rerio
Source: FishEnrichr library Phenotype GeneRIF Predicted zscore
Set type: genes predicted for the term from their co-expression with genes already linked to it

Genes (59):
unc119a1, gnb5b, p2rx3a, reep6, nr2e3, hsp70.3, bsx, zic3, pth4, lef1, zic2a, nsfa, cdx1b, abrab, pcdh15a, fgf23, spred2b, gdnfa, draxina, kif5aa, asic2, ldb2a, sim1a, msi2b, rxfp1,
adcyap1b, gcgrb, nr5a1a, adarb1a, celf2, ndr2, lhx4, atp6ap2, tafazzin, npas4a, trim9, avpr1ab, kcnip3b, tnni1a, sox17, clstn1, nr4a3, kif1b, fgf5, hsp90aa1.2, opn4xb, mul2, cyp19a1a, ifng1r, tcf7l2,
kitb, chrna6, scube1, stmn4, aicda, fgf1a, lurap1, mtf1, nphs1

Gene list: tegmentum
